Relations of Homo sapiens LIMK1 in curated interaction databases, through Pathway Commons

LIMK1 interacts with ABCA1 (HPRD) [PMID 16192283]; AGK (IntAct/BioGRID) [PMID 32707033]; AIP (BioGRID) [PMID 36736316]; APP (BioGRID) [PMID 21832049]; ARRB1 (BioGRID) [PMID 17500066]; ARRB2 (BioGRID) [PMID 17500066]; ATP1A2 (BioGRID) [PMID 33961781]; ATP5MK (IntAct/BioGRID) [PMID 32707033]; BAD (IntAct/BioGRID) [PMID 26496610]; BLMH (IntAct/BioGRID) [PMID 26496610]; BMPR2 (BioGRID/HPRD) [PMID 12963706]; BRAF (IntAct/BioGRID) [PMID 17979178]; C22orf15 (IntAct/BioGRID) [PMID 32296183, 33961781]; CAD (IntAct/BioGRID) [PMID 32707033]; CDC37 (BioGRID) [PMID 33961781]; CDC42BPA (HPRD) [PMID 10652353]; CDC42EP1 (IntAct/BioGRID) [PMID 32707033]; CDKN1C (BioGRID/HPRD) [PMID 14530263]; CFL1 (IntAct/DIP/BioGRID/HPRD) [PMID 9655398, 10436159, 12963706, 15220930, 16278681, 17500066 and 7 more]; CFL2 (HPRD) [PMID 9655398]; CHD4 (IntAct/BioGRID) [PMID 32707033]; CTBP1 (BioGRID) [PMID 36688959]; DCAF6 (BioGRID) [PMID 36688959]; DSCAM (IntAct) [PMID 35914814]; ELAVL1 (BioGRID) [PMID 19322201].
LIMK1 interacts with ERBIN (IntAct/BioGRID) [PMID 26496610]; FBXO7 (BioGRID) [PMID 27503909]; FYN (IntAct/BioGRID) [PMID 26496610]; GART (IntAct/BioGRID) [PMID 32707033]; H1-1 (BioGRID) [PMID 8537403]; HADHA (IntAct/BioGRID) [PMID 32707033]; HDAC2 (IntAct/BioGRID) [PMID 32707033]; HEATR6 (IntAct/BioGRID) [PMID 32707033]; HSP90AA1 (BioGRID) [PMID 22939624]; HSP90AA5P (BioGRID) [PMID 33961781]; HSP90AB1 (IntAct) [PMID 22939624]; HSP90AB4P (BioGRID) [PMID 33961781]; HSPA4 (BioGRID) [PMID 17512523]; HUNK (IntAct/DIP) [PMID 20133759, 35914814]; ID1 (IntAct) [PMID 8940095]; ILVBL (IntAct/BioGRID) [PMID 32707033]; IMPDH1 (IntAct/BioGRID) [PMID 32707033]; IMPDH2 (IntAct/BioGRID) [PMID 32707033]; ITGA1 (IntAct/BioGRID) [PMID 26496610]; KIAA1549 (BioGRID) [PMID 17979178]; KIF23 (BioGRID) [PMID 25786116]; LAMTOR1 (IntAct/BioGRID) [PMID 26496610]; LAS1L (IntAct/BioGRID) [PMID 32707033]; LATS1 (BIND/IntAct/BioGRID/HPRD) [PMID 15220930]; LGMN (IntAct/BioGRID) [PMID 32707033].
LIMK1 interacts with LIMK2 (BioGRID/HPRD) [PMID 8980133, 9089416, 33961781]; LONP2 (BioGRID) [PMID 33961781]; MAPK14 (IntAct/BioGRID) [PMID 16456544]; MAPKAPK2 (IntAct/BioGRID) [PMID 16456544]; MBP (BioGRID) [PMID 8537403]; MFHAS1 (IntAct/BioGRID) [PMID 29513927]; MIIP (IntAct/BioGRID) [PMID 26496610]; MKI67 (IntAct/BioGRID) [PMID 32707033, 33961781]; MKRN2 (BioGRID) [PMID 32460013]; MMP14 (IntAct) [PMID 21219645]; MMS19 (IntAct/BioGRID) [PMID 32707033]; MTR (IntAct/BioGRID) [PMID 32707033]; NRG1 (BioGRID/HPRD) [PMID 9685409]; NUP98 (IntAct/BioGRID) [PMID 32707033]; ONECUT1 (BIND) [PMID 14988562]; OSBPL5 (IntAct/BioGRID) [PMID 26496610]; PAK1 (IntAct/BioGRID/HPRD) [PMID 7618083, 9737968, 10559936]; PAK2 (IntAct/HPRD) [PMID 16837009]; PAK4 (BIND/BioGRID/HPRD) [PMID 11413130, 15660133]; PAK6 (BioGRID) [PMID 26375402]; PI4KA (IntAct/BioGRID) [PMID 32707033]; POLR2B (IntAct/BioGRID) [PMID 32707033]; POLR2D (IntAct/BioGRID) [PMID 26496610]; PRKACA (IntAct) [PMID 19424295]; PRKN (BioGRID) [PMID 17512523].
LIMK1 interacts with PXN (HPRD) [PMID 15023529]; RAD54L (IntAct/BioGRID) [PMID 26496610]; RBFOX3 (BioGRID) [PMID 33961781]; RBM14 (IntAct/BioGRID) [PMID 32707033]; RIGI (BioGRID) [PMID 32513696]; RLIM (HPRD) [PMID 10431247]; ROCK1 (HPRD) [PMID 10436159]; RPAP1 (IntAct/BioGRID) [PMID 32707033]; RRAS (IntAct/BioGRID) [PMID 26496610]; RTEL1 (IntAct/BioGRID) [PMID 26496610]; RXFP2 (BioGRID) [PMID 33961781]; SARNP (IntAct/BioGRID) [PMID 26496610]; SEPTIN14 (BioGRID) [PMID 33961781]; SFN (IntAct) [PMID 36931259]; SH3PXD2B (IntAct/BioGRID) [PMID 26496610]; SLC25A22 (IntAct/BioGRID) [PMID 32707033]; SLC35E1 (IntAct/BioGRID) [PMID 32707033]; SRPK1 (IntAct/BioGRID) [PMID 23602568]; SSH1 (BIND/IntAct) [PMID 15660133]; SSH2 (BIND) [PMID 15660133]; SSH3 (BIND/IntAct/HPRD) [PMID 15660133]; TADA3 (IntAct/BioGRID) [PMID 26496610]; TRIM67 (BioGRID) [PMID 36215168]; UXT (IntAct/BioGRID) [PMID 26496610]; WASHC1 (BioGRID) [PMID 32296183].
LIMK1 interacts with YME1L1 (IntAct/BioGRID) [PMID 32707033]; YWHAE (IntAct) [PMID 36931259]; YWHAZ (IntAct/BioGRID/HPRD) [PMID 12323073, 12361576].